Organism: Homo sapiens
Source: Harmonizome dataset GDSC Cell Line Gene Expression Profiles
Set type: cell line
Association: gene-cell line associations by differential expression of gene across cell lines
Measurement: gene expression by microarray

High expression (268):
CA3, PTPN21, LRRC15, NKX3-2, NDEL1, COL10A1, TMEM131, MYO1B, STX8, SGCB, KRT31, ACTR10, WIF1, BRINP3, SAMD4A, BMPR2, CHAD, PSMC6, BMP2, FERMT2, GNAI1, FANCC, JTB, SNX4, TMEM165,
ZC3H14, PTPN4, LTBP1, CPN2, DMP1, SATB2, CKMT2, FOLH1, PEX2, CNIH1, BMP8A, PLCD1, HSPA2, CGREF1, PTCH1, CCN4, PCNA, RIGI, FOLH1B, SMPD3, COL11A2, REEP1, WNT10B, INPP4A, FDPS,
PRCP, CGRRF1, SLC25A20, PLA2G5, TAF9, S100A13, RAPGEF4, GNG5, GLRB, HOMER2, MLH3, PIGK, RALGAPA1, STRN3, WLS, OMD, PHEX, SELENOF, CPE, ADAMTSL2, MXRA8, FABP3, KRT33A, IRX5, USP46,
DSPP, PITX2, DAD1, RASL11B, SGCA, RAI2, HEY2, PRDX4, COLEC12, DYNLRB1, RNF11, SMAD7, HAB1, IER3IP1, TMEM50A, ZFHX4, NPTN, STAT1, GLT8D1, ITGB5, WFDC8, GGH, P4HA1, SEC23A, MMP11,
BPNT2, POLR2B, ELOC, MAP2K1, SLC36A1, PNOC, GOLPH3, TMBIM6, PTH1R, KLHDC2, PPFIBP2, SLC16A8, DAP, IL1R1, WNT1, SLC29A1, PSMA3, TMX1, TG, LRP4, CHIC2, TPRKB, POMP, ATP6V1H, CDH11,
SLC23A2, PGM3, HAPLN1, ARF4, CADM1, CD36, IFI27, SHOX2, FXYD1, DIP2C, COL1A1, FIP1L1, COL8A2, TBX4, S100A10, WSB2, ATP6V0A2, TBC1D19, RAB2A, UFD1, ARNT, MAML3, ITGA10, PLCL1, ARMCX5,
TRPS1, CKAP2, PPP4R2, GDPD5, PDGFRA, KIF25, ISCU, TFDP1, HCFC2, EPB41L2, BTG3, ITM2B, EIF2AK3, SC5D, LAPTM4A, UBE2V2, SLC8B1, CDH9, HSPB7, DACT1, MEF2C, DLX5, REEP5, SLN, KLF4,
SFTPC, ADAM22, PDIA6, LAMP1, PATJ, BGN, NEDD8, NINJ2, TTC9, ATG5, DPT, MED14, COL5A1, MAN1C1, WNT11, KIDINS220, KIF2A, BMP8B, MPP1, TNMD, P4HA2, TM9SF1, GABRA5, KLF2, CRTAP,
ACACB, UPF3A, CORO1C, ACADL, SLC27A3, PSMC1, SH3GLB1, SHROOM2, STAT4, RARB, STX11, TMEM59, LEMD3, RBP4, TINF2, EXOC1, DOK5, PDZRN3, ALCAM, MYO3A, COL1A2, MAPK1, IRS1, PURA, TCEAL9,
EIF1AX, NDUFB3, CDH15, DCUN1D4, SMAD6, HMGCR, PARP2, FAM110D, CALM1, RBM23, GAS2L1, MON2, NUAK1, OR10H2, PDS5B, SRGAP2, KAZALD1, CMKLR2, HADH, ITGB1BP1, KPNA3, DOCK4, MYL11, ADAM15, DLX4,
FZD7, PPP1R2, DSTN, FMOD, LOX, FOXN3, ACTN1, KALRN, KANK1, SCFD1, APOLD1, BMP4, ADAMTS6, GLI2, COL4A4, LRRFIP2, ACYP1, DIPK1A

Low expression (286):
CAB39, FBXW11, LRRC8D, SLC39A14, ERLIN2, NUP50, CUL7, POLR2D, ATR, SCO2, MCAT, DDX41, PRR7, GRWD1, TNFAIP3, DNMT3B, RBMX2, PRKD2, TKFC, DLC1, LPCAT4, HSPBP1, CPNE7, NHP2, IDE,
DRG2, IMP4, CALB1, BCAT2, PBX2, LRRC8B, C2, CARD10, VAMP7, TFB1M, SLC25A37, CAB39L, SAMM50, NAT10, DEDD, DIAPH2, CSNK1D, MRPS17, NPAS3, RAB3GAP1, CES2, LAMP3, NBR2, MCCC2, DNPEP,
AP1S1, CELSR1, NUDCD3, PTCD2, LTN1, RRP12, LDB1, CSNK2A2, PEX16, TTLL12, ATRX, SF3B3, ENTPD6, BCAP31, ATP5F1D, ACO2, KIAA0319L, CARM1, FASTKD2, VRK3, POLDIP2, ZNF26, STAG2, NOP10, TFAP2A,
DDX28, RNF44, SYMPK, SEPTIN2, CERT1, GHRHR, TRAP1, HCRTR2, KDM5B, POLR2H, BCS1L, B4GALT3, CES1P1, STK10, COQ9, ZC3H15, ATG4B, CRY2, JADE2, TOP1, CA11, MRM3, PTPN9, TM9SF4, EMD,
MLST8, SSX3, NT5C, NIP7, PFKP, MEF2B, BTN3A3, RUVBL1, HSPD1, SEC24C, CALB2, ATIC, RIN1, BID, KIAA0040, PADI4, GOT2, F2R, NLK, MAPKAP1, ALPG, HELZ, ARHGEF4, ERCC4, DCAF8,
IRF2BP1, BLCAP, ALDH9A1, BTN2A2, SMS, ZDHHC7, TAF5L, PTPRCAP, MPDZ, TRIM28, SLC19A1, MRPS27, CUL4B, RB1, ZNF263, ITGA2, PARN, SNRPD2, MRPL12, KIF3B, GEMIN8, HDHD3, CTTNBP2NL, RARA, DLK2,
TERF2, ZMYND8, ZNF580, PPP1R7, KLK13, DALRD3, LMO1, MSRA, TNFRSF21, SECISBP2, FBXL14, PRSS16, MEST, CDK18, SEC14L5, MADD, TONSL, SUPV3L1, UBE2I, SLC6A16, COQ8A, GPLD1, PIGL, GCDH, KCTD2,
IGF2, PLCB2, ZNF140, ZNF10, DRAM1, SLC16A6, FLNC, GABBR1, GDAP1, WDR26, CYP2R1, NDUFA7, PPP1R15A, KDM8, GALNT2, ADAM8, DCAF7, TRAPPC6A, BAIAP3, TEX15, ADGRD2, TBC1D22A, KRT8, ADA, ALDH8A1,
TRPV2, COX15, MRPS18A, MBP, NUP133, TRPM4, AP2A2, GALNT7, ITPR1, SQOR, KDM3B, PPOX, EML2, CDK12, ISG20, IL20RA, EDAR, ABHD11, NUP93, VPS35, NEBL, IL17RA, CAMK2G, CEP152, POLB,
POLR1C, DOP1B, GNPAT, KARS1, TAF1D, DHX35, STX16, MTR, PRAMEF5, GALNT4, NAA80, PPP2R2B, DBF4B, ZNF688, SDAD1, ABCC4, TRPM8, TRAF3IP2, ICAM4, SGK2, HIF1AN, CNOT7, AMACR, NOL8, DNAJA3,
PAFAH1B3, FBXO41, NENF, PLCB1, FBXL12, B3GNT3, ARHGEF3, G6PC2, RUVBL2, SLCO3A1, NTHL1, ARHGEF1, FNBP1, MAEA, ZBTB18, BCL7B, FN3K, TAF10, LPAR2, ILF3, R3HDM1, POLL, SORD, ANKZF1, TUT7,
AARS1, MTMR1, PKP3, CTDNEP1, ZNF43, NFKB2, CTRL, COX4I1, TRMU, RSL1D1, AAMP

Set: HuO9
